Phenotype: small snout
Species: Mus musculus
Database: Mouse Genome Informatics, Mammalian Phenotype annotations of single-gene genotypes
Description: decreased size of the anterior facial part of the face or muzzle containing the oral and nasal regions
Identifier: MP:0030190
Synonyms: decreased snout size; reduced snout size
Parent terms: is a abnormal snout morphology
Child terms with annotated genes: short snout (177); narrow snout (7)

Genes whose perturbation gives this phenotype (5):
- Cilk1 (ciliogenesis associated kinase 1): Cilk1<tm1.1Zfu>/Cilk1<tm1.1Zfu> PMID:29098359
- Fgfr3 (fibroblast growth factor receptor 3): Fgfr3<tm1Llm>/Fgfr3<+> PMID:23200862
- Gja1 (gap junction protein, alpha 1): Gja1<tm1Kdr>/Gja1<tm1Kdr> PMID:11076975
- Gpc6 (glypican 6): Gpc6<tm1Lex>/Gpc6<tm1Lex> PMID:28696225
- Pbx1 (pre B cell leukemia homeobox 1): Pbx1<tm1Mlc>/Pbx1<tm1Mlc> PMID:21982646

Further genes annotated to more specific terms (180):
Acan Actn4 Adamts2 Adamts6 Ahdc1 Alkbh1 Alx1 Alx4 am Apaf1 Arid5b Arsb Asph b2b1430Clo b2b1432Clo b2b1596Clo b2b2012.1Clo b2b2012Clo b2b2362.2Clo b2b2362Clo b2b2815Clo b2b3077.2Clo b2b3077Clo b2b3260Clo Baz1b
Bcl2 Bey Bmp5 Bpnt2 Br cby Cdk2ap1 Chuk Col11a1 Col11a2 Col2a1 Crebbp crf1 crf15 crf18 crf19 crf2 crf21 crf25 crf27 crf29 crf3 crf30 Crf31 crf4
crf7 crf8 Dalir Ddr2 Ddx10 Dhx35 Dlg1 Dlx5 dmpy Dnah5 Dnai1 Dnmt3b Dock1 Dvl3 Dyrk2 E2f4 Ednra Eef1a2 Egfr Fbln5 Fbxo11 Fgf6 Fgfr1 Fgfr2 Fos
Foxc1 Frem1 Frem2 frg Gldc Gt(ROSA)26Sor Gtf2i Gtf2ird1 Gusb Hapln1 Hbs1l Hesx1 Hic1 Hlb130 Hnrnph2 Hspg2 Hyal2 Idua Ift172 Igf2bp1 Ihh Inppl1 Irf6 Itgb1bp1 Jag1
Kdf1 Kmt2a Lmna Lpar1 Lrig3 Lrp2 Ltbp1 Ltbp3 Mdga2 Megf8 Mia3 Mir140 Mmp14 Mmp2 Msx1 Mut549 Mut579 Nek1 Nisch Nosip Npr2 Opa3 Ostm1 Otx2 Pax6
Pdgfrb Pds5b Pfas Plxnd1 Prdm16 Prickle1 Prkar1a Prkra Pth1r Pthlh Ptk7 Qsox1 Rai1 Rere Rit1 Robo1 Ror2 Rpl38 Rreb1 Ryk Satb2 sbse Schip1 Sfn Sh3pxd2a
Sh3pxd2b shsn Sirt1 Six2 Slc35d1 Slc7a7 sno snol Sox9 Spry2 Tbc1d32 Tfap2a Thoc2 Tiparp Tmco1 Tmem107 Tnfrsf11a Trip11 Trpm6 Trps1 Tubb2b Twist2 Vangl2 Vdr Vps25
Wiz Wnt5a Wwp2 Xylt1 Zfp366
